# aspirin allergy

Organism: Xenopus tropicalis
Source: Alliance of Genome Resources disease annotations
Evidence codes: IEA electronic annotation

A drug allergy that has allergic trigger acetylsalicylic acid.

Associated genes (2):
- ltc4s.2 (leukotriene C4 synthase, gene 2): implicated via orthology, IEA based on LTC4S (Hsa)
- ltc4s (leukotriene C4 synthase, gene 1): implicated via orthology, IEA based on LTC4S (Hsa)

Identifier: DOID:0040002
Synonyms: acetylsalicylic acid allergy; ASA allergy
Parent terms: is a drug allergy
